Transcription factor: FOXO3 (forkhead box O3)
Species: Homo sapiens
Database: ChEA3 tissue library, lung
Content: genes co-expressed with the factor in samples of this tissue

Co-expressed genes (300):
MBNL2, HIPK3, GAB1, MAML2, CREBRF, ZBTB16, MAP3K5, KLHL24, KLF9, SESTD1, RNF144B, TBCEL, EFCAB14, PHACTR2, SYK, MAN1A1, MTMR3, TACC1, NCOA1, LAMA2, RPS6KA2, MAST4, UTRN, ARHGAP31, GAS7,
YPEL2, RP4-614C10.5, SETBP1, GNAQ, PIK3CA, SORBS1, ITGA8, FBXL3, BRAF, TBC1D9, ZNF704, DLC1, AMOTL1, TJP2, PLXDC2, BCL6, AFF1, C1orf21, DOCK9, SHROOM4, CEBPD, FNIP2, HIPK1, SCN7A, BMPR2,
DOCK4, PDZD2, STAT3, FGD4, PRKCE, NR3C2, PLXNA2, BLTP1, TMT1A, COBLL1, SIK2, LIFR, NOTCH2, NEDD9, HECA, EIF4EBP2, HMCN1, CD302, FOXN3, CDK14, TMEM167B, LIMK2, CRY2, GAB2, SASH1,
RAPGEF5, SMAD4, QKI, SORT1, BACH1, MACF1, KLF3, STON1, MAP3K2, PECAM1, IGSF10, HBP1, INSR, SIPA1L1, IL1R1, DOP1A, APCDD1, TNS1, DAAM2, SHROOM3, SERINC5, CEACAM6, SLC44A2, PJA2, AFDN,
GLUL, PREX2, PER1, SP1, TCF4, ETS2, SMARCA2, CTDSP2, PTPRG, GUCY1A1, RYBP, IRAK3, RABGAP1, ITGA9, NEDD4L, COL14A1, NYNRIN, KCNQ1, USP54, GRK3, IL6R, SOS2, RAB11FIP1, CD93, PLEKHG1,
WBP1L, ZBTB44, SPATA6, AKAP13, WDFY3, PXDC1, AASS, COL6A6, MAG, SGMS1, PPP1R12B, RGL1, A2M, SPON1, NFIL3, LRIG1, NUDT4, CPAMD8, LRP1, FCHSD2, CREBBP, SEMA4A, FRY, RALGAPA2, KLF11,
ADGRF5, ITPR1, RNF180, ABCA1, VPS13D, MAGI3, MAP3K3, PLPP3, RGS22, DYRK1A, THEMIS2, DIAPH2, H6PD, ZNF516, UBL3, MYH11, KIDINS220, ADD1, PCDH1, ARHGEF12, SNX30, AHNAK, KL, HIVEP2, MAPK14,
ARHGAP29, KANK2, UBR2, HEG1, NFIX, SYNE1, SH3D19, PELI1, LAMA4, ARFGEF3, GATA6, RASL12, ZSCAN18, SECISBP2L, SLC15A2, RBMS3, PBRM1, SH3YL1, TIMP3, PTGIS, MECOM, DTX4, FAM13A, SVIL, ABCA6,
TMCC3, ZDHHC3, SUSD6, DEPP1, IQSEC1, TET2, ETV6, EP300, ZNF264, FAM107A, PPP2R5A, STX7, LONRF1, FOXO1, PARD3B, AHR, DPYD, NOTCH1, GTPBP1, SPARCL1, RNF146, MYLIP, SNED1, PHF3, CCNG2,
FHIP1A, PLCL1, FRMD4B, N4BP1, GSN, NFIB, MARK3, FAT4, LRRK2, RNF38, NKD1, FARP1, JDP2, CSDE1, JMJD1C, CSRNP1, MYH10, SIRPB3P, ZHX2, SNX25, ANOS1, TNXB, SNX29, EVI5, RP11-437B10.1,
MYH14, NFIA, PIP5K1B, CTDSPL, NBPF14, UBXN7, RXRA, STOM, FEM1C, PRDM6, MAFB, NHSL2, SCARB2, PRDM2, ECEL1P1, ANKS1A, CYBRD1, TANC1, IL6ST, GPRC5A, AFF3, MAOA, ADGRL2, CCDC186, MEGF6,
CGNL1, FOXO4, CERT1, MEF2A, TSHZ1, SH3GLB1, FZD4, FHL5, NDNF, ZHX3, YAP1, FAM174B, GUCY1A2, KAT6B, CH17-472G23.4, KDR, REPS2, FYCO1, AMOT, CYRIA, ACSL1, PIK3R3, KCNS3, ATP13A4, LNX2
